Organism: Homo sapiens
Source: Probes & Drugs

Targets (4):
- OPRD1 (opioid receptor delta 1): biochemical pActivity 7.49; cellular pActivity 7.5
- OPRK1 (opioid receptor kappa 1): cellular pActivity 6.07
- OPRL1 (opioid related nociceptin receptor 1): cellular pActivity 7.32
- OPRM1 (opioid receptor mu 1): cellular pActivity 6.05

Compound: PD091289
